Organism: Canis lupus familiaris
Source: Gene Ontology annotations
Aspect: biological process
Evidence codes: IEA electronic annotation

Genes annotated directly (2):
- HOXA1 (homeobox A1): involved in, IEA
- MTHFD1L (methylenetetrahydrofolate dehydrogenase (NADP+ dependent) 1 like): involved in, IEA

GO term: embryonic neurocranium morphogenesis
The process in which the anatomical structures of the neurocranium are generated and organized during the embryonic phase. The neurocranium is the portion of the vertebrate skull surrounding the brain.
Identifier: GO:0048702
Synonyms: embryonic braincase morphogenesis; embryonic chondrocranium morphogenesis
Parent terms: is a embryonic morphogenesis; part of embryonic cranial skeleton morphogenesis
